# MRPL10

Organism: Homo sapiens
Source: miEAA, NPInter precursor

microRNAs (2):
hsa-mir-1301, hsa-mir-194-2
